Gene list: abnormal brain cholesterol level
Species: Mus musculus (genes given as human orthologs)
Database: Harmonizome dataset MPO Gene-Phenotype Associations
Description: aberrant amount in the brain of the principal sterol of vertebrates and the precursor of many steroids, including bile acids and steroid hormones; it is a component of the plasma membrane lipid bilayer and of plasma lipoproteins and can be found in all animal tissues (Mammalian Phenotype Ontology, MP_0012779)
Link: http://www.informatics.jax.org/searches/Phat.cgi?id=MP:0012779
Set type: phenotype
Association: gene-phenotype associations from phenotyping studies of knockout mice
Measurement: association by various assays depending on phenotype

Genes (7):
- MBP (myelin basic protein)
- MECP2 (methyl-CpG binding protein 2)
- SC5D (sterol-C5-desaturase)
- SREBF2 (sterol regulatory element binding transcription factor 2)
- APOE (apolipoprotein E)
- NPC1 (NPC intracellular cholesterol transporter 1)
- DHCR7 (7-dehydrocholesterol reductase)
